Organism: Gallus gallus
Source: Gene Ontology annotations
Aspect: biological process
Evidence codes: IEA electronic annotation

Genes annotated directly: involved in, IEA (10):
TALDO1, PGD, RPIA, PGLS, RPEL1, RBKS, TKT, H6PD, SHPK, PRPS2

GO term: pentose-phosphate shunt
The metabolic process in which glucose-6-phosphate is oxidized to form carbon dioxide (CO2) and ribulose 5-phosphate, coupled to reduction of NADP+ to NADPH; ribulose 5-P then enters a series of reactions that can yield biosynthetic precursors (ribose-5-phosphate and erythrose-4-phosphate) and glycolytic intermediates (fructose-6-phosphate and glyceraldehyde-3-phosphate).
Identifier: GO:0006098
Synonyms: hexose monophosphate pathway; pentose phosphate pathway; pentose phosphate shunt; pentose-phosphate pathway
Parent terms: is a NADPH regeneration; is a glucose 6-phosphate metabolic process
Child terms with annotated genes: pentose-phosphate shunt, oxidative branch (3); pentose-phosphate shunt, non-oxidative branch (4)
